NAD+ metabolic process
Aspergillus nidulans FGSC A4, Gene Ontology annotations

The chemical reactions and pathways involving nicotinamide adenine dinucleotide (NAD+), a coenzyme that interconverts with its reduced form, NADH, in many redox and catabolic reactions.

Identifier: GO:0019674
Synonyms: NAD (oxidized) metabolic process; NAD (oxidized) metabolism; NAD metabolic process; NAD metabolism; nicotinamide adenine dinucleotide metabolic process; nicotinamide adenine dinucleotide metabolism
Parent terms: is a purine nucleotide metabolic process; is a nicotinamide nucleotide metabolic process
Child terms with annotated genes: glycerol-3-phosphate shuttle (1); NADP+ biosynthetic process (3); NAD+ biosynthetic process (11); NAD+ catabolic process (3); malate-aspartate shuttle (2)
Aspect: biological process
Evidence codes: IEA electronic annotation

Genes annotated directly (3):
- ANIA_06824 (putative NAD+ kinase): involved in, IEA
- ANIA_07666 (putative NAD+ kinase Utr1): involved in, IEA
- ANIA_08837 (NADH kinase POS5): involved in, IEA

Further genes annotated to more specific terms (17):
ANIA_09402, ANIA_04439, ANIA_01396, bna4, ANIA_01271, ANIA_01745, ANIA_06490, ANIA_10096, bna5-2, ANIA_09116, ANIA_08204, BNA1, ANIA_08785, ANIA_08203, ANIA_10172, bna5-1, ANIA_03431
